Adenosine 3',5'-diphosphate
Homo sapiens, DSigDB

Evidence: ChEMBL activity

Targets (1):
- AASDHPPT (aminoadipate-semialdehyde dehydrogenase-phosphopantetheinyl transferase)
